CENP-A recruiting complex
Homo sapiens, Gene Ontology annotations

A protein complex that includes Mis16(Yippee family) and/or Mis18 (WD repeat) subunits that is involved in the deposition of centromere specific (CENP-A containing) nucleosomes at the centromere.

Identifier: GO:0098654
Parent terms: is a nuclear protein-containing complex
Aspect: cellular component
Evidence codes: IEA electronic annotation; IPI physical interaction

Genes annotated directly (3):
- MIS18A (MIS18 kinetochore protein A): part of, IPI PMID:38951710; IEA
- OIP5 (Opa interacting protein 5): part of, IPI PMID:38951710
- MIS18BP1 (MIS18 binding protein 1): part of, IPI PMID:38951710; IEA
